# Abnormal Heart Development MP:0000267

Organism: Mus musculus
Source: Enrichr library MGI Mammalian Phenotype Level 4 2024
Set type: genes associated with a phenotype
Resource: http://www.informatics.jax.org/

Genes (178):
Fgf9 Tmod1 Erbb3 Nprl3 Foxh1 Spen Hey2 Smad2 Kdm1a Mef2c Pard3 Vcan Hira Dvl2 Smad5 Etv2 Nodal Cited2 Rexo2 Wt1 Lmna Rapgef2 Vcl Tbx20 Ptpn12
Mre11a Pofut1 Parva Htr2b Hand2 Shox2 Brca1 Med12 Rxra Nf1 Foxo1 Ccm2 Tfam Cyp26a1 Fgfr2 Wdpcp Hif1a Crebbp Vangl2 Nckap1 Tmed2 Greb1l Gjc1 Csk Map2k5
Erg Myl2 Jup Ptpn11 Qki Fn1 Epo Pkd2 Tdg Shroom3 Tmem94 Gata5 Heg1 Tbx3 Hand1 Dnm1l Tgfb1 Hacd2 Pxn Cybb Gng5 Rpl38 Arid3b Grb2 Ncor2
Ccn1 Capns1 Ncstn Epha3 Mesp1 Ttn Kdm6a Ntf3 Cfc1 Gata4 Tal1 Bcar1 Cop1 Mycn Mdm4 Mapk7 Itpa Aldh1a2 Akap13 Rps6ka6 Ep300 Notch1 Wdfy3 Casz1 Foxp1
Zfpm2 Flt1 Acvr2b Sinhcaf Ncoa6 Tek Il6 Pdpn Dnah5 Samd1 Sall4 Disp1 Cbs Galnt1 Th Fhod3 Il6st Xbp1 Mlst8 Sptbn1 Eng Pitx2 Strap Furin Zfp36l1
Sirt1 Slc8a1 Aph1a Bmp10 Ptk2 Cripto Dusp6 Cep20 Tnnt2 Lbx1 Ednra Lemd2 Usp8 Rdh10 Nkx2-5 Poglut1 Sox11 Map3k3 Smg1 Thbd Rheb Smad7 Ovol2 Epor Jarid2
Krit1 Fgf8 Tbx1 Paxip1 Fgfr1 Adgrl2 Adgrg6 Kcnh2 Elp1 Ssr1 Flrt3 Senp2 Gja1 Aplnr Zic3 Ankrd17 Baiap2 Smarcd3 Ptch1 Vgll4 Bmp2 Epb41l5 Dlc1 Isl1 Pparg
Ptprj Tbx5 Fbxw7
